Organism: Drosophila melanogaster
Source: FlyBase gene groups

Methionyl aminopeptidases (METAP) (3):
CG13630, CG5188, und

M24b metalloexopeptidases (M24BP) (3):
- ApepP (Aminopeptidase P)
- CG9581 (uncharacterized protein)
- Dip-C (Dipeptidase C)

Gene group: M24 metalloexopeptidases (M24P)
Identifier: FBgg0001427
Parent terms: subgroup of Metallopeptidases (MPEPT); subgroup of Peptidase family m24 (M24)
Child terms with annotated genes: Methionyl aminopeptidases (METAP) (3); M24b metalloexopeptidases (M24BP) (3)
